Organism: Homo sapiens
Source: Enrichr library GO Biological Process 2026
Set type: genes annotated to a Gene Ontology biological process
Resource: http://www.geneontology.org/

Genes (31):
- CACNA1D (calcium voltage-gated channel subunit alpha1 D)
- WNK3 (WNK lysine deficient protein kinase 3)
- CREB3 (cAMP responsive element binding protein 3)
- LILRA5 (leukocyte immunoglobulin like receptor A5)
- ORAI1 (ORAI calcium release-activated calcium modulator 1)
- LGALS3 (galectin 3)
- PDGFRB (platelet derived growth factor receptor beta)
- CCL5 (C-C motif chemokine ligand 5)
- CCL4 (C-C motif chemokine ligand 4)
- STRIT1 (small transmembrane regulator of ion transport 1)
- TRPC6 (transient receptor potential cation channel subfamily C member 6)
- ATP2B1 (ATPase plasma membrane Ca2+ transporting 1)
- STC1 (stanniocalcin 1)
- P2RX4 (purinergic receptor P2X 4)
- CCL2 (C-C motif chemokine ligand 2)
- CRACR2A (calcium release activated channel regulator 2A)
- ATP2A1 (ATPase sarcoplasmic/endoplasmic reticulum Ca2+ transporting 1)
- CXCL12 (C-X-C motif chemokine ligand 12)
- PDGFB (platelet derived growth factor subunit B)
- ANK2 (ankyrin 2)
- CACNB2 (calcium voltage-gated channel auxiliary subunit beta 2)
- F2R (coagulation factor II thrombin receptor)
- CCR1 (C-C motif chemokine receptor 1)
- LILRA2 (leukocyte immunoglobulin like receptor A2)
- WFS1 (wolframin ER transmembrane glycoprotein)
- CAMK2A (calcium/calmodulin dependent protein kinase II alpha)
- STIM2 (stromal interaction molecule 2)
- TOR2A (torsin family 2 member A)
- CCL3 (C-C motif chemokine ligand 3)
- FFAR1 (free fatty acid receptor 1)
- MYLK (myosin light chain kinase)

Gene set: Positive Regulation of Calcium Ion Transport (GO:0051928)
